microRNA set: atrial septum morphogenesis (GO:0060413)
Species: Homo sapiens
Database: miEAA, GO Annotations indirect mature

microRNAs (210):
hsa-miR-4493 hsa-miR-424-5p hsa-miR-943 hsa-miR-3679-3p hsa-miR-615-3p hsa-miR-422a hsa-miR-96-5p hsa-miR-148b-3p hsa-miR-208a-5p hsa-miR-663a hsa-miR-324-5p hsa-miR-128-3p hsa-miR-196a-5p hsa-miR-29a-3p hsa-miR-6800-3p hsa-miR-5701 hsa-miR-23b-5p hsa-miR-3622b-5p hsa-miR-4747-3p hsa-miR-6840-3p hsa-miR-19a-3p hsa-miR-182-5p hsa-miR-326 hsa-miR-135a-5p hsa-miR-6832-3p
hsa-miR-9-3p hsa-miR-1237-3p hsa-miR-153-3p hsa-miR-378h hsa-let-7d-5p hsa-miR-27b-3p hsa-miR-4639-3p hsa-miR-302f hsa-miR-548c-3p hsa-miR-3613-3p hsa-miR-378e hsa-miR-155-5p hsa-miR-378i hsa-miR-153-5p hsa-let-7c-5p hsa-miR-8058 hsa-miR-335-5p hsa-miR-4728-3p hsa-miR-5694 hsa-miR-550b-3p hsa-miR-181b-5p hsa-miR-3690 hsa-miR-6890-3p hsa-miR-6126 hsa-miR-1-3p
hsa-miR-3124-3p hsa-miR-4693-5p hsa-miR-100-3p hsa-miR-5196-5p hsa-miR-125b-1-3p hsa-miR-101-3p hsa-miR-5682 hsa-miR-25-3p hsa-miR-130b-5p hsa-miR-448 hsa-miR-582-5p hsa-miR-4676-3p hsa-miR-4482-5p hsa-miR-378d hsa-miR-5009-5p hsa-miR-655-5p hsa-miR-6881-5p hsa-miR-302c-3p hsa-miR-103a-2-5p hsa-miR-6871-3p hsa-miR-585-5p hsa-miR-183-5p hsa-miR-17-5p hsa-miR-4722-5p hsa-miR-21-5p
hsa-miR-129-5p hsa-miR-5011-5p hsa-miR-6787-3p hsa-miR-106a-5p hsa-miR-497-5p hsa-miR-302b-5p hsa-miR-23b-3p hsa-miR-34a-5p hsa-miR-192-5p hsa-miR-142-5p hsa-miR-208b-5p hsa-miR-378f hsa-miR-3121-5p hsa-miR-555 hsa-miR-92a-3p hsa-miR-6787-5p hsa-miR-26a-5p hsa-miR-148a-3p hsa-miR-190a-3p hsa-miR-519d-3p hsa-miR-139-3p hsa-miR-29b-3p hsa-miR-195-5p hsa-miR-1264 hsa-miR-141-3p
hsa-miR-6826-3p hsa-miR-452-5p hsa-miR-4452 hsa-miR-376b-5p hsa-miR-200b-3p hsa-miR-7-5p hsa-miR-500b-3p hsa-miR-376c-5p hsa-miR-137-3p hsa-miR-100-5p hsa-miR-219b-3p hsa-miR-3661 hsa-miR-6868-3p hsa-miR-145-5p hsa-miR-5700 hsa-miR-3691-5p hsa-miR-423-3p hsa-miR-16-5p hsa-miR-1538 hsa-miR-515-5p hsa-miR-4772-3p hsa-miR-4635 hsa-miR-892c-3p hsa-miR-15b-5p hsa-miR-4716-5p
hsa-miR-561-3p hsa-miR-191-5p hsa-miR-1827 hsa-miR-4753-3p hsa-miR-1248 hsa-miR-8056 hsa-miR-205-5p hsa-miR-4749-3p hsa-miR-1908-5p hsa-miR-6794-3p hsa-miR-210-5p hsa-miR-601 hsa-miR-3942-3p hsa-miR-519d-5p hsa-miR-3130-5p hsa-miR-510-3p hsa-miR-29c-3p hsa-miR-15a-5p hsa-miR-4326 hsa-miR-619-3p hsa-miR-4252 hsa-miR-378a-3p hsa-miR-744-5p hsa-miR-142-3p hsa-miR-20b-5p
hsa-miR-6512-5p hsa-miR-200c-3p hsa-miR-107 hsa-miR-181d-5p hsa-miR-183-3p hsa-miR-4537 hsa-miR-106b-5p hsa-miR-93-5p hsa-miR-4764-3p hsa-miR-519e-5p hsa-miR-3127-3p hsa-miR-93-3p hsa-miR-375-3p hsa-miR-631 hsa-miR-146a-5p hsa-miR-215-5p hsa-miR-200a-3p hsa-miR-6079 hsa-miR-19b-3p hsa-miR-940 hsa-miR-23a-5p hsa-miR-1304-3p hsa-miR-9-5p hsa-miR-193a-3p hsa-miR-1271-5p
hsa-miR-490-5p hsa-miR-6893-5p hsa-miR-4747-5p hsa-miR-302d-5p hsa-miR-378c hsa-miR-20a-5p hsa-miR-543 hsa-miR-27a-3p hsa-miR-32-5p hsa-miR-4745-3p hsa-miR-4768-3p hsa-miR-199a-5p hsa-miR-181c-5p hsa-miR-1277-5p hsa-miR-5695 hsa-miR-10b-3p hsa-miR-6756-3p hsa-miR-5100 hsa-miR-6736-3p hsa-miR-6820-5p hsa-miR-3615 hsa-miR-378b hsa-miR-181a-5p hsa-miR-130a-3p hsa-miR-4752
hsa-miR-135b-5p hsa-miR-29b-1-5p hsa-miR-6838-5p hsa-miR-6808-5p hsa-miR-6833-5p hsa-miR-4274 hsa-miR-92b-3p hsa-miR-26b-5p hsa-miR-4446-5p hsa-miR-665
